# congenital merosin-deficient muscular dystrophy 1A

Organism: Caenorhabditis elegans
Source: Alliance of Genome Resources disease annotations
Evidence codes: IEA electronic annotation

A congenital muscular dystrophy characterized by autosomal recessive inheritance of muscle weakness that is apparent at birth or in the first 6 months of life and frequent development of periventricular white matter abnormalities that has material basis in homozygous or compound heterozygous mutation in the LAMA2 gene on chromosome 6q22.

Associated genes (1):
- lam-3 (Laminin subunit alpha lam-3): implicated via orthology, IEA based on LAMA2 (Hsa), Lama2 (Mmu), lama2 (Dre)

Identifier: DOID:0110636
Synonyms: CMD1A; congenital muscular dystrophy due to laminin alpha2 deficiency; LAMININ ALPHA 2-RELATED DYSTROPHY; MDC1A; merosin-deficient congenital muscular dystrophy; merosin-negative congenital muscular dystrophy
Parent terms: is a congenital muscular dystrophy; is a autosomal recessive disease
